GO term: chromatin organization
Species: Mus musculus
Database: Gene Ontology annotations
Description: The assembly or remodeling of chromatin composed of DNA complexed with histones, other associated proteins, and sometimes RNA.
Identifier: GO:0006325
Synonyms: chromatin organisation; establishment of chromatin architecture; establishment or maintenance of chromatin architecture
Parent terms: is a cellular component organization
Child terms with annotated genes: nucleosome assembly (63); DNA replication-dependent chromatin assembly (10); chromatin remodeling (661); CENP-A containing chromatin assembly (10); sperm DNA condensation (51); heterochromatin organization (177); chromatin looping (8); DNA replication-dependent chromatin disassembly (4); chromosomal DNA methylation maintenance following DNA replication (5); nucleolar chromatin organization (9)
Aspect: biological process
Further genes annotated only to more specific terms: 637
Evidence codes: IBA biological aspect of ancestor; IC inferred by curator; IDA direct assay; IEA electronic annotation; IGI genetic interaction; IMP mutant phenotype; IPI physical interaction; ISO sequence orthology; ISS sequence or structural similarity; NAS non-traceable author statement; TAS traceable author statement

Genes annotated directly (83):
- Mllt6 (myeloid/lymphoid or mixed-lineage leukemia; translocated to, 6): acts upstream of or within, IMP PMID:21546577
- Padi4 (peptidyl arginine deiminase, type IV): involved in, IMP PMID:24463520
- Ptma (prothymosin alpha): involved in, IDA PMID:20434447; IMP PMID:20434447
- H3f3c (H3 histone, family 3C): acts upstream of or within, IC PMID:26388943
- Satb1 (special AT-rich sequence binding protein 1): acts upstream of or within, IDA PMID:12692553
- Zbtb7a (zinc finger and BTB domain containing 7a): involved in, IMP PMID:29813070
- Lamc1 (laminin, gamma 1): involved in, IMP (occurs in basal cell of epidermis) PMID:27234308
- H1f2 (H1.2 linker histone, cluster member): acts upstream of or within, IMP PMID:12808097
- Hdac7 (histone deacetylase 7): involved in, TAS PMID:12711221; IEA
- H2ac1 (H2A clustered histone 1): acts upstream of or within, IDA PMID:24506885
- Ier3ip1 (immediate early response 3 interacting protein 1): acts upstream of or within, IMP (occurs in type B pancreatic cell) PMID:36322741
- Baz1b (bromodomain adjacent to zinc finger domain, 1B): acts upstream of or within, IDA PMID:11980720
- Hmgn5 (high-mobility group nucleosome binding domain 5): acts upstream of or within, IMP PMID:24392144 | involved in, IEA
- Fbxo30 (F-box protein 30): acts upstream of or within, IMP PMID:30980108
- Ctcf (CCCTC-binding factor): acts upstream of or within, IMP PMID:28846746
- Smarca5 (SNF2 related chromatin remodeling ATPase 5): acts upstream of or within, IDA PMID:11980720 | involved in, IEA; ISO
- Hmga1 (high mobility group AT-hook 1): acts upstream of or within, IMP PMID:22797695
- H1f3 (H1.3 linker histone, cluster member): acts upstream of or within, IMP PMID:12808097; IGI with H1f2 PMID:22701719; IGI with H1f4 PMID:22701719
- Ring1 (ring finger protein 1): acts upstream of or within positive effect, IGI with Rnf2 PMID:15525528; IDA PMID:16359901 | involved in, IEA
- Arid4b (AT-rich interaction domain 4B): acts upstream of or within, IGI with Arid4a PMID:17043311
- Hmgb1 (high mobility group box 1): involved in, IDA PMID:18650382
- Rela (Rela proto-oncogene, NFKB subunit): involved in, IMP PMID:29813070
- Myocd (myocardin): acts upstream of or within, IDA PMID:15601857
- H3c13 (H3 clustered histone 13): involved in, NAS PMID:31790919
- Hdac5 (histone deacetylase 5): involved in, TAS PMID:12711221
- H4c1 (H4 clustered histone 1): involved in, NAS PMID:31790919
- Bahcc1 (BAH domain and coiled-coil containing 1): acts upstream of or within, IMP PMID:32969152
- Setd7 (SET domain containing (lysine methyltransferase) 7): acts upstream of or within, IDA PMID:23509280
- Dnttip1 (deoxynucleotidyltransferase, terminal, interacting protein 1): involved in, IBA; IEA; ISO
- Ehmt1 (euchromatic histone methyltransferase 1): involved in, ISO
- Tada2a (transcriptional adaptor 2A): acts upstream of or within, IGI with Sirt2 PMID:20562830
- Ube2b (ubiquitin-conjugating enzyme E2B): acts upstream of or within, IMP PMID:17488778
- Hdac2 (histone deacetylase 2): involved in, TAS PMID:12711221
- Actl6b (actin-like 6B): acts upstream of or within, IC PMID:12437990 | involved in, IC PMID:12437990
- Suz12 (SUZ12 polycomb repressive complex 2 subunit): acts upstream of or within, IMP PMID:16359901 | involved in, IEA
- Hdac1 (histone deacetylase 1): involved in, TAS PMID:12711221; IEA; ISO
- Pcgf2 (polycomb group ring finger 2): acts upstream of or within, IGI with Bmi1 PMID:16687444 | involved in, IEA
- Hdac8 (histone deacetylase 8): involved in, TAS PMID:12711221; IEA
- Zmpste24 (zinc metallopeptidase, STE24): acts upstream of or within, IMP PMID:16079796; IMP PMID:20961378
- Rtf1 (RTF1, Paf1/RNA polymerase II complex component): involved in, IMP PMID:19345177; IBA
- Tada3 (transcriptional adaptor 3): acts upstream of or within, IGI with Sirt2 PMID:20562830
- Reno1 (regulator of early neurogenesis 1): acts upstream of or within, IMP PMID:32969152
- H3c1 (H3 clustered histone 1): involved in, NAS PMID:31790919
- Lrwd1 (leucine-rich repeats and WD repeat domain containing 1): involved in, ISS; IBA; IEA; ISO
- Rnf2 (ring finger protein 2): acts upstream of or within positive effect, IGI with Ring1 PMID:15525528; IDA PMID:16359901
- H2bc1 (H2B clustered histone 1): acts upstream of or within, IDA PMID:24506885 | involved in, IBA
- Gpx4 (glutathione peroxidase 4): acts upstream of or within, IDA PMID:11344099
- Hemgn (hemogen): acts upstream of or within, IMP PMID:35297980
- Pwwp3a (PWWP domain containing 3A, DNA repair factor): involved in, ISS; IBA; IEA; ISO
- Mideas (mitotic deacetylase associated SANT domain protein): involved in, ISO
- Ctr9 (CTR9 homolog, Paf1/RNA polymerase II complex component): involved in, IMP PMID:19345177
- Chd9 (chromodomain helicase DNA binding protein 9): acts upstream of or within, IMP (occurs in oocyte) PMID:29665362
- Hdac3 (histone deacetylase 3): involved in, TAS PMID:12711221; IEA
- Ezhip (EZH inhibitory protein): acts upstream of or within, IMP (occurs in sperm) PMID:31451685; IMP (occurs in oocyte) PMID:31451685 | involved in, ISO
- Hmgn1 (high mobility group nucleosomal binding domain 1): acts upstream of or within, IMP PMID:12660172 | involved in, IBA
- Myd88 (myeloid differentiation primary response gene 88): involved in, IMP PMID:18319258
- H1f4 (H1.4 linker histone, cluster member): acts upstream of or within, IMP PMID:12808097
- L3mbtl2 (L3MBTL2 polycomb repressive complex 1 subunit): acts upstream of or within, IMP PMID:22770845
- Fbxo24 (F-box protein 24): acts upstream of or within, IMP PMID:38470475
- Cabin1 (calcineurin binding protein 1): involved in, IEA; IBA
- Hdac9 (histone deacetylase 9): involved in, TAS PMID:12711221
- M1ap (meiosis 1 associated protein): involved in, NAS PMID:9927484
- Hymai (hydatidiform mole associated and imprinted transcript): acts upstream of or within, IMP PMID:22723905
- H2az2 (H2A.Z histone variant 2): involved in, NAS PMID:31790919
- Smarca2 (SWI/SNF related BAF chromatin remodeling complex subunit ATPase 2): acts upstream of or within, TAS PMID:11318604
- Bend2 (BEN domain containing 2): acts upstream of or within, IMP PMID:35613276
- Chd3 (chromodomain helicase DNA binding protein 3): acts upstream of or within, IDA PMID:10204490
- Zfp462 (zinc finger protein 462): acts upstream of or within, IMP PMID:20219459
- Arid1a (AT-rich interaction domain 1A): acts upstream of or within, IPI with Smarca2 PMID:11318604
- Nfkbiz (nuclear factor of kappa light polypeptide gene enhancer in B cells inhibitor, zeta): involved in, IMP PMID:18319258; IMP PMID:25124037
- H2az1 (H2A.Z variant histone 1): involved in, NAS PMID:31790919
- Cdan1 (codanin 1): acts upstream of or within, ISO | acts upstream of positive effect, ISS | involved in, IBA
- Chd1 (chromodomain helicase DNA binding protein 1): involved in, NAS PMID:8460153
- Nucks1 (nuclear casein kinase and cyclin-dependent kinase substrate 1): involved in, IMP (part of positive regulation of transcription by RNA polymerase II) PMID:24931609; IMP PMID:26205492
- Mos (Mos proto-oncogene, serine/threonine kinase): involved in, IMP (happens during female meiosis II) PMID:8631259
- Hmg20b (high mobility group 20B): involved in, NAS PMID:10773667
- Arid4a (AT-rich interaction domain 4A): acts upstream of or within, IGI with Arid4b PMID:17043311; IMP PMID:18728284
- H2ac6 (H2A clustered histone 6): involved in, NAS PMID:31790919
- Bmi1 (Bmi1 proto-oncogene, polycomb ring finger): acts upstream of or within, IDA PMID:16359901; IGI with Pcgf2 PMID:16687444
- Hdac11 (histone deacetylase 11): involved in, TAS PMID:12711221
- Mir208b (microRNA 208b): acts upstream of or within, IGI with Ezh2 PMID:24137001; IMP PMID:24137001
- Sirt2 (sirtuin 2): acts upstream of or within, IGI with Tada3 PMID:20562830; IGI with Tada2a PMID:20562830
- Snai2 (snail family zinc finger 2): acts upstream of or within positive effect, IMP PMID:17905753

Genes annotated directly: involved in, IEA (87):
- Asf1a (anti-silencing function 1A histone chaperone)
- Asf1b (anti-silencing function 1B histone chaperone)
- Brd1 (bromodomain containing 1)
- Brpf1 (bromodomain and PHD finger containing, 1)
- Brpf3 (bromodomain and PHD finger containing, 3)
- Cbx2 (chromobox 2)
- Cbx4 (chromobox 4)
- Cbx7 (chromobox 7)
- Ccdc38 (coiled-coil domain containing 38)
- Cdyl2 (chromodomain protein, Y chromosome-like 2)
- Cxxc1 (CXXC finger protein 1)
- Dek (DEK proto-oncogene)
- Dnajc2 (DnaJ heat shock protein family (Hsp40) member C2)
- Fgf2 (fibroblast growth factor 2)
- Fmr1 (fragile X messenger ribonucleoprotein 1)
- Gm20815 (predicted gene, 20815)
- Gm20821 (predicted gene, 20821)
- Gm20825 (predicted gene, 20825)
- Gm20830 (predicted gene, 20830)
- Gm20834 (predicted gene, 20834)
- Gm20873 (predicted gene, 20873)
- Gm20914 (predicted gene, 20914)
- Gm20918 (predicted gene, 20918)
- Gm21118 (predicted gene, 21118)
- Gm21310 (predicted gene, 21310)
- Gm21719 (predicted gene, 21719)
- Gm21721
- Gm21778 (predicted gene, 21778)
- Gm21812 (predicted gene, 21812)
- Gm21854 (predicted gene, 21854)
- Gm21874
- Gm28171 (predicted gene 28171)
- Gm29049
- Hat1 (histone aminotransferase 1)
- Hdac10 (histone deacetylase 10)
- Hdac6 (histone deacetylase 6)
- Hira (histone cell cycle regulator)
- Htatsf1 (HIV TAT specific factor 1)
- Il6 (interleukin 6)
- Klf12 (Kruppel-like transcription factor 12)
- Kmt2e (lysine (K)-specific methyltransferase 2E)
- Mbtd1 (mbt domain containing 1)
- Mdc1 (mediator of DNA damage checkpoint 1)
- Mllt3 (myeloid/lymphoid or mixed-lineage leukemia; translocated to, 3)
- Morc3 (microrchidia 3)
- Morc4 (microrchidia 4)
- Morf4l1 (mortality factor 4 like 1)
- Morf4l2 (mortality factor 4 like 2)
- Msh6 (mutS homolog 6)
- Msl3 (MSL complex subunit 3)
- Msl3l2 (MSL3 like 2)
- Mtf2 (metal response element binding transcription factor 2)
- Ncapg2 (non-SMC condensin II complex, subunit G2)
- Ncoa6 (nuclear receptor coactivator 6)
- Phf13 (PHD finger protein 13)
- Phf20l1 (PHD finger protein 20-like 1)
- Phip (pleckstrin homology domain interacting protein)
- Pou5f1 (POU domain, class 5, transcription factor 1)
- Pwp1 (PWP1 homolog, endonuclein)
- Pygo1 (pygopus 1)
- Rad17 (RAD17 checkpoint clamp loader component)
- Rag2 (recombination activating gene 2)
- Rhno1 (RAD9-HUS1-RAD1 interacting nuclear orphan 1)
- Rnf169 (ring finger protein 169)
- Rnf8 (ring finger protein 8)
- Rpa1 (replication protein A1)
- Spin2c (spindlin family, member 2C)
- Spin2d (spindlin family, member 2D)
- Spin2e (spindlin family, member 2E)
- Spin2f (spindlin family, member 2F)
- Spin2g (spindlin family, member 2G)
- Spin4 (spindlin family, member 4)
- Ssty1 (spermiogenesis specific transcript on the Y 1)
- Stk38 (serine/threonine kinase 38)
- Taf1 (TATA-box binding protein associated factor 1)
- Taf3 (TATA-box binding protein associated factor 3)
- Taf7 (TATA-box binding protein associated factor 7)
- Tnf (tumor necrosis factor)
- Tonsl (tonsoku-like, DNA repair protein)
- Topbp1 (topoisomerase (DNA) II binding protein 1)
- Trim24 (tripartite motif-containing 24)
- Trp53bp1 (transformation related protein 53 binding protein 1)
- Ttll12 (tubulin tyrosine ligase-like family, member 12)
- Uvssa (UV stimulated scaffold protein A)
- Zcwpw2 (zinc finger, CW type with PWWP domain 2)
- Zfp618 (zinc finger protein 618)
- Zmynd8 (zinc finger, MYND-type containing 8)

Genes annotated directly: involved in, ISS; IEA; ISO (4):
Atrx Banf1 Hirip3 Usp36

Genes annotated directly: involved in, IBA (27):
Epc1, Epc2, Fam50a, Fam50b, Gatad1, Gm20379, H2bc12, H2bc14, H2bc18, H2bc21, H2bc22, H2bc26, H2bc27, H2bc3, H2bc9, H2bl1, Hmgn2, Hmgn3, Ing1, Ing2, Ing3, Ing4, Ing5, Rad54l2, Trim28,
Ubn1, Ubn2

Genes annotated directly: involved in, ISS; ISO (4):
- Suv39h2 (suppressor of variegation 3-9 2)
- L3mbtl1 (L3MBTL1 histone methyl-lysine binding protein)
- Dhx9 (DExH-box helicase 9)
- Zzz3 (zinc finger, ZZ domain containing 3)

Genes annotated directly: involved in, IEA; ISO (7):
- Pcna (proliferating cell nuclear antigen)
- H1f5 (H1.5 linker histone, cluster member)
- Top2a (topoisomerase (DNA) II alpha)
- Rsf1 (remodeling and spacing factor 1)
- Parp10 (poly (ADP-ribose) polymerase family, member 10)
- Sirt1 (sirtuin 1)
- Thap7 (THAP domain containing 7)

Complexes and other annotated entities (6):
- Nucleosome, variant H3.1-H2A.Z-H2B.1: involved in, NAS PMID:31790919
- Nucleosome, variant H3.1-H2A.V-H2B.1: involved in, NAS PMID:31790919
- General transcription factor complex TFIID, Taf4b variant: involved in, IEA
- Nucleosome, variant H3.2-H2A.2-H2B.1: involved in, NAS PMID:31790919
- General transcription factor complex TFIID: involved in, IEA
- Nucleosome, variant H3.1-H2A.2-H2B.1: involved in, NAS PMID:31790919
